# NONHSAG001928

Organism: Homo sapiens
Source: miEAA, NPInter mature

microRNAs (13):
- hsa-miR-342-3p
- hsa-miR-7-2-3p
- hsa-miR-302a-3p
- hsa-miR-141-3p
- hsa-miR-376c-3p
- hsa-miR-526b-3p
- hsa-miR-590-3p
- hsa-miR-93-3p
- hsa-miR-106b-3p
- hsa-miR-4644
- hsa-miR-372-3p
- hsa-miR-200a-5p
- hsa-miR-409-5p
